Gene list: Uterine_cervix (part 2 of 4)
Species: Homo sapiens
Database: Enrichr library Jensen TISSUES
Set type: genes or proteins expressed in a tissue or cell type
Resource: http://tissues.jensenlab.org/

Genes, continued:
EED EEF1A1 EEF1A2 EEF1AKMT1 EEF1AKMT2 EEF1AKMT3 EEF1B2 EEF1D EEF1E1 EEF2 EEF2K EEIG2 EFCAB10 EFCAB12 EFCAB13 EFCAB14 EFCAB3 EFCAB5 EFCAB6 EFCAB7 EFCAB8 EFCC1 EFEMP1 EFEMP2 EFHC1
EFHD1 EFHD2 EFL1 EFNA1 EFNA2 EFNA4 EFNA5 EFNB1 EFNB2 EFR3A EFS EFTUD2 EGF EGFL7 EGFR EGLN1 EGLN3 EGR1 EGR3 EHBP1 EHBP1L1 EHD2 EHF EHHADH EI24
EID2 EID2B EIF1 EIF1AD EIF1AX EIF1AY EIF2A EIF2AK1 EIF2AK2 EIF2AK3 EIF2AK4 EIF2B1 EIF2B2 EIF2B3 EIF2B4 EIF2B5 EIF2D EIF2S1 EIF2S2 EIF2S3 EIF3A EIF3B EIF3C EIF3CL EIF3D
EIF3E EIF3F EIF3G EIF3H EIF3I EIF3J EIF3K EIF3L EIF3M EIF4A1 EIF4A2 EIF4A3 EIF4B EIF4E EIF4EBP1 EIF4EBP2 EIF4EBP3 EIF4ENIF1 EIF4G1 EIF4G2 EIF4G3 EIF4H EIF5 EIF5A EIF5A2
EIF5B EIF6 EIPR1 ELAC2 ELAPOR1 ELAPOR2 ELAVL1 ELF1 ELF2 ELF3 ELF4 ELK1 ELK3 ELK4 ELL ELL2 ELL3 ELMO3 ELMOD1 ELMOD2 ELMOD3 ELN ELOA ELOA2 ELOA3BP
ELOA3P ELOF1 ELOVL1 ELOVL2 ELOVL3 ELOVL5 ELOVL7 ELP1 ELP2 ELP3 ELP4 ELP5 ELSPBP1 EMC1 EMC2 EMC3 EMC6 EMC7 EMC8 EMD EME1 EME2 EMID1 EMILIN2 EMILIN3
EML2 EML3 EML4 EML5 EMP1 EMP2 EMSY EMX1 EN1 EN2 ENAH ENC1 ENDOD1 ENDOG ENDOU ENGASE ENHO ENKD1 ENO1 ENO2 ENO3 ENO4 ENOPH1 ENOSF1 ENOX1
ENPEP ENPP1 ENPP2 ENPP3 ENPP4 ENSA ENTHD1 ENTPD2 ENTPD5 ENTPD6 ENTPD8 ENTR1 ENTREP1 ENTREP2 ENY2 EOGT EOLA1 EOMES EP300 EP400 EPAS1 EPB41L1 EPB41L2 EPB41L4A EPB41L4B
EPC2 EPCAM EPCIP EPG5 EPGN EPHA1 EPHA10 EPHA2 EPHA3 EPHA4 EPHA6 EPHA7 EPHA8 EPHB2 EPHB3 EPHB4 EPHX2 EPHX3 EPHX4 EPN1 EPOP EPRS1 EPS15 EPS15L1 EPS8
EPS8L1 EPS8L2 EPSTI1 EPX EPYC ERAL1 ERAP1 ERAP2 ERBB2 ERBB3 ERBB4 ERC1 ERC2 ERCC1 ERCC2 ERCC3 ERCC4 ERCC5 ERCC6L ERCC6L2 ERG ERGIC1 ERGIC2 ERGIC3 ERH
ERI1 ERI2 ERICH2 ERICH4 ERICH5 ERICH6B ERLEC1 ERLIN1 ERLIN2 ERMAP ERMARD ERMP1 ERN1 ERN2 ERO1A ERO1B ERP29 ERP44 ERRFI1 ESAM ESCO1 ESD ESF1 ESM1 ESPL1
ESPN ESPNL ESR1 ESR2 ESRP1 ESRP2 ESRRA ESS2 ESYT2 ETAA1 ETF1 ETFA ETFB ETFRF1 ETHE1 ETNK1 ETNK2 ETS2 ETV3 ETV4 ETV5 ETV6 EVA1B EVA1C EVC
EVC2 EVI2B EVI5 EVI5L EVL EVPL EVX2 EWSR1 EXD2 EXD3 EXO5 EXOC1 EXOC3-AS1 EXOC3L1 EXOC3L2 EXOC3L4 EXOC4 EXOC5 EXOC6 EXOC6B EXOC7 EXOC8 EXOG EXOSC1 EXOSC10
EXOSC2 EXOSC3 EXOSC4 EXOSC7 EXOSC8 EXOSC9 EXT1 EXTL1 EXTL2 EXTL3 EYA2 EYA4 EZH2 EZR F11R F2 F2R F2RL1 F2Z313 F3 F5H2M6 F5H5A5 F5H7K9 F5H898 F7
F8 F8A2 F8WER4 FAABTP FAAH FAAH2 FAAP100 FAAP20 FAAP24 FABP12 FABP4 FABP5 FADD FADS1 FADS2 FAF1 FAHD1 FAHD2A FAHD2B FAIM FAIM2 FAM107A FAM107B FAM110B FAM110C
FAM110D FAM111A FAM111B FAM114A2 FAM117A FAM117B FAM120A FAM120AOS FAM120B FAM120C FAM131A FAM131B FAM135A FAM135B FAM13A FAM13B FAM13C FAM149A FAM149B1 FAM151B FAM153A FAM153B FAM153CP FAM156A FAM161A
FAM161B FAM162A FAM163A FAM167A FAM167A-AS1 FAM167B FAM169BP FAM170A FAM170B FAM171A1 FAM171B FAM174A FAM174B FAM174C FAM177A1 FAM180A FAM180B FAM182B FAM184B FAM185A FAM186A FAM186B FAM187B FAM193A FAM193B
FAM194C FAM199X FAM204A FAM209A FAM20B FAM216A FAM216B FAM217A FAM217B FAM219A FAM219B FAM21D FAM221A FAM221B FAM222B FAM227A FAM227B FAM229B FAM234B FAM24A FAM24B FAM25G FAM27B FAM27C FAM32A
FAM3A FAM3B FAM3C FAM47B FAM47E FAM50A FAM53A FAM53B FAM53C FAM78A FAM78B FAM89A FAM89B FAM91A1 FAM9A FAM9B FANCA FANCB FANCC FANCE FANCI FANCL FANK1 FAP FAR1
FAR2 FARP2 FARSA FARSB FAS FASLG FASN FASTK FASTKD1 FASTKD3 FASTKD4 FASTKD5 FAT1 FAT2 FAT3 FAT4 FAU FAXC FAXDC2 FBF1 FBH1 FBL FBLN1 FBLN7 FBN1
FBN3 FBP1 FBP2 FBRS FBXL13 FBXL14 FBXL17 FBXL20 FBXL22 FBXL4 FBXL8 FBXL9P FBXO10 FBXO16 FBXO27 FBXO31 FBXO33 FBXO38 FBXO42 FBXO43 FBXO44 FBXO45 FBXO46 FBXO5 FBXO6
FBXO7 FBXO8 FBXW10 FBXW10B FBXW5 FBXW7 FBXW8 FBXW9 FCAR FCER1A FCER1G FCER2 FCF1 FCGBP FCGR2B FCHO1 FCHO2 FCHSD1 FCHSD2 FCMR FCRL2 FCRL3 FCRL5 FCRLB FCSK
FDFT1 FDPS FDX1 FDXR FECH FEM1A FEM1B FEM1C FEN1 FER FER1L6 FERMT1 FERMT2 FERRY3 FES FETUB FEZ1 FEZ2 FFAR3 FFAR4 FGB FGD3 FGD4 FGD5 FGD6
FGF1 FGF10 FGF19 FGF3 FGF5 FGF9 FGFBP1 FGFBP2 FGFR1 FGFR1OP2 FGFR2 FGFR4 FGGY FGL1 FGR FH FHAD1 FHDC1 FHIP1A FHIP2A FHIP2B FHIT FHL1 FHL2 FHL3
FHL5 FIBCD1 FIBIN FIBP FICD FIG4 FIGN FIGNL1 FILIP1L FIMP1 FIP1L1 FIRRM FIS1 FITM1 FJX1 FKBP10 FKBP14 FKBP15 FKBP3 FKBP4 FKBP5 FKBP7 FKBP8 FKBP9 FKSG49
FLACC1 FLAD1 FLCN FLG FLG2 FLII FLJ22184 FLNA FLNB FLOT2 FLRT1 FLRT3 FLT3 FLT3LG FLVCR2 FLYWCH1 FMC1 FMN2 FMNL2 FMNL3 FMO1 FMO2 FMO3 FMO4 FMR1
FMR1NB FN1 FN3K FNBP4 FNDC1 FNDC11 FNDC3A FNDC3B FNDC4 FNDC5 FNDC7 FNDC9 FNIP1 FNIP2 FNTA FOLR1 FOS FOSB FOSL1 FOSL2 FOXA2 FOXA3 FOXC1 FOXD3 FOXD4
FOXD4L1 FOXD4L3 FOXD4L4 FOXD4L5 FOXD4L6 FOXF1 FOXJ2 FOXK2 FOXM1 FOXN1 FOXN3 FOXN4 FOXO1 FOXO3 FOXP1 FOXP2 FOXP4 FOXQ1 FOXRED1 FOXRED2 FOXS1 FPGS FRA10AC1 FRAS1 FRAT1
FRAT2 FREM2 FRG2 FRG2B FRG2C FRK FRMD1 FRMD3 FRMD4A FRMD4B FRMD5 FRMD6 FRMD7 FRMD8 FRMPD3 FRMPD4 FRS3 FRY FRYL FSAF1 FSCN1 FSD1L FSD2 FSIP1 FSIP2
FST FSTL3 FSTL4 FSTL5 FTCD FTH1 FTL FTMT FTO FTSJ1 FUBP1 FUBP3 FUCA1 FUCA2 FUNDC1 FUOM FURIN FUS FUT2 FUT3 FUT4 FUT5 FUT6 FUT8 FUZ
FXN FXR1 FXR2 FXYD2 FXYD3 FXYD5 FXYD6 FYB1 FYB2 FYCO1 FYN FZD1 FZD10 FZD3 FZD4 FZD5 FZD6 FZD8 G0S2 G3BP1 G3BP2 G5E958 G5E9X9 G6PC1 G6PD
GAA GAB2 GAB3 GAB4 GABARAPL3 GABBR2 GABPA GABPB1 GABPB2 GABRA2 GABRA4 GABRA6 GABRB1 GABRE GABRG3 GABRP GABRQ GABRR2 GAD2 GADD45B GADD45G GADD45GIP1 GADL1 GAK GAL
GAL3ST1 GAL3ST4 GALC GALE GALK1 GALK2 GALNS GALNT1 GALNT10 GALNT11 GALNT12 GALNT13 GALNT15 GALNT16 GALNT18 GALNT2 GALNT3 GALNT5 GALNT6 GALNT7 GALNT8 GALP GALR2 GALT GANAB
GANC GAPDH GAPT GAR1 GAREM1 GARIN1B GARIN2 GARIN3 GARIN4 GARIN5A GARIN5B GARIN6 GARNL3 GARRE1 GARS1 GART GAS1 GASK1A GASK1B GATA1 GATA2 GATA3 GATA4 GATA6 GATAD1
GATAD2A GATAD2B GATB GATC GATD1 GATD3 GBA1 GBA2 GBE1 GBF1 GBGT1 GBP2 GBP3 GBP4 GBP5 GBP7 GC GCAT GCC1 GCC2 GCDH GCG GCH1 GCHFR GCK
GCKR GCLC GCLM GCM2 GCN1 GCNT1 GCNT2 GCNT4 GCNT7 GCSAM GCSAML GCSH GDA GDAP1 GDAP2 GDF10 GDF2 GDF5 GDF6 GDI1 GDI2 GDNF GDPD2 GDPD3 GEM
GEMIN2 GEMIN5 GEMIN6 GEMIN8 GEN1 GET1 GET3 GET4 GFER GFI1 GFI1B GFM1 GFM2 GFOD1 GFOD2 GFPT2 GFRA2 GFRA3 GFRAL GGA1 GGA2 GGA3 GGACT GGCT GGCX
GGH GGN GGNBP2 GGT1 GGT2P GGT5 GGT6 GGT7 GGTLC1 GGTLC2 GGTLC3 GHDC GHITM GHSR GID4 GID8 GIGYF1 GIGYF2 GIMAP1 GIMAP5 GIMAP6 GIMAP7 GIMAP8 GIN1 GINM1
GINS1 GINS3 GINS4 GIP GIPC1 GIPC2 GIPC3 GIT1 GIT2 GJA1 GJA10 GJA5 GJA9 GJB1 GJB2 GJB5 GJB6 GJC3 GJD2 GJD4 GK5 GKAP1 GLA GLB1 GLB1L2
GLB1L3 GLCCI1 GLCE GLDN GLE1 GLG1 GLI2 GLI3 GLIPR1L2 GLIPR2 GLIS1 GLIS3 GLMN GLO1 GLOD4 GLOD5 GLP2R GLRA1 GLRA2 GLRB GLRX GLRX2 GLRX3 GLRX5 GLS2
GLT1D1 GLT6D1 GLT8D1 GLT8D2 GLTP GLUD1 GLUD2 GLUL GLYATL2 GLYATL3 GLYCTK GLYR1 GM2A GMCL1 GMDS GMEB1 GMEB2 GMFB GMFG GMIP GMNC GMNN GMPPA GMPPB GMPR
GMPR2 GNA11 GNA12 GNA13 GNA14 GNA15 GNAI1 GNAI2 GNAL GNAO1 GNAQ GNAS GNAT2 GNB1L GNB2 GNB4 GNB5 GNG2 GNG5 GNG5B GNL2 GNL3 GNL3L GNPDA1 GNPDA2
GNPNAT1 GNPTAB GNPTG GNRH2 GNS GOLGA1 GOLGA2 GOLGA3 GOLGA4 GOLGA5 GOLGA6A GOLGA6B GOLGA6C GOLGA6D GOLGA6L1 GOLGA6L6 GOLGA7 GOLGA7B GOLGA8N GOLGA8O GOLGA8Q GOLGA8R GOLGB1 GOLIM4 GOLM1
GOLM2 GOLPH3 GOLPH3L GOLT1B GON4L GON7 GOPC GORAB GORASP1 GORASP2 GOSR1 GOSR2 GOT1L1 GOT2 GP6 GPAA1 GPALPP1 GPAT3 GPAT4 GPATCH1 GPATCH11 GPATCH2 GPATCH2L GPATCH3 GPATCH4
GPATCH8 GPBAR1 GPBP1 GPBP1L1 GPC1 GPC2 GPC3 GPC4 GPC5 GPC6 GPCPD1 GPD1 GPD2 GPHN GPI GPKOW GPLD1 GPM6B GPN3 GPNMB GPR101 GPR107 GPR108 GPR132 GPR135
GPR137B GPR137C GPR139 GPR148 GPR150 GPR153 GPR156 GPR157 GPR15LG GPR160 GPR161 GPR171 GPR173 GPR174 GPR176 GPR180 GPR183 GPR21 GPR22 GPR27 GPR3 GPR31 GPR34 GPR39 GPR4
GPR45 GPR50 GPR61 GPR62 GPR63 GPR78 GPR83 GPR88 GPRASP1 GPRASP2 GPRC5A GPRC5C GPRIN1 GPRIN2 GPRIN3 GPSM1 GPSM2 GPT GPX1 GPX3 GPX4 GPX7 GRAMD1B GRAMD1C GRAMD2A
GRAMD2B GRAMD4 GRAP2 GRB10 GRB14 GRB2 GRB7 GREB1 GREB1L GREM2 GRHL1 GRHL2 GRHPR GRIA2 GRIA3 GRIK1 GRIK2 GRIN1 GRIN2C GRIN2D GRINA GRIP1 GRIPAP1 GRK2 GRK3
GRK5 GRK6 GRK7 GRM1 GRM3 GRM4 GRM5 GRN GRP GRPEL1 GRPEL2 GRSF1 GRTP1 GRWD1 GRXCR1 GSC2 GSDMA GSDMB GSDMC GSDMD GSDME GSG1L GSG1L2 GSK3A GSK3B
GSKIP GSN GSPT1 GSPT2 GSR GSS GSTA1 GSTA2 GSTA3 GSTA4 GSTA5 GSTCD GSTK1 GSTM1 GSTM3 GSTM4 GSTM5 GSTO2 GSTP1 GSTT1 GSTZ1 GSX1 GTF2A1 GTF2B GTF2E1
GTF2E2 GTF2F1 GTF2F2 GTF2H1 GTF2H3 GTF2I GTF2IRD1 GTF3A GTF3C1 GTF3C5 GTF3C6 GTPBP1 GTPBP10 GTPBP3 GTPBP4 GTPBP6 GTPBP8 GTSE1 GTSF1 GTSF1L GUCA1B GUCA1C GUCD1 GUCY1A1 GUCY1A2
GUCY1B1 GUCY2C GUCY2F GUF1 GUK1 GULP1 GUSB GYPA GYPC GYS1 GYS2 GZMH H0Y6Q5 H1-0 H1-1 H1-10 H1-2 H1-3 H1-4 H1-5 H1-7 H2AC1 H2AC12 H2AC14 H2AC17
H2AC19 H2AC20 H2AC21 H2AC25 H2AC6 H2AC7 H2AC8 H2AP H2AX H2AZ1 H2AZ2 H2BC1 H2BC11 H2BC12 H2BC13 H2BC14 H2BC15 H2BC17 H2BC18 H2BC21 H2BC26 H2BC3 H2BC5 H2BC7 H2BC9
H2BW1 H2BW2 H3-3A H3-3B H3-4 H3-5 H3BQZ7 H3C10 H3C15 H4C13 H4C7 H6PD H7BYR5 H7C2C1 HACD1 HACD2 HACL1 HADH HADHA HADHB HAGH HAL HAND1 HAND2 HAP1
HAPLN3 HARBI1 HARS1 HARS2 HAS1 HASPIN HAT1 HAUS1 HAUS2 HAUS3 HAUS5 HAUS6 HAUS8 HAX1 HBA1 HBB HBP1 HBS1L HCAR2 HCCS HCFC1 HCFC1R1 HCFC2 HCK HCRT
HDAC1 HDAC10 HDAC2 HDAC3 HDAC4 HDAC5 HDAC6 HDAC9 HDC HDDC2 HDDC3 HDGF HDGFL2 HDGFL3 HDHD2 HDHD3 HDHD5 HDLBP HDX HEATR3 HEATR4 HEATR5B HEATR6 HEATR9 HEBP1
HEBP2 HECA HECTD1 HECTD2 HECTD3 HECTD4 HECW1 HECW2 HELLS HELQ HELT HELZ HEMK1 HEMK2 HEPACAM2 HERC2 HERC3 HERPUD1 HERPUD2 HES6 HESX1 HEXD HEXIM1 HEXIM2 HEY2
HFE HFM1 HGF HGFAC HGS HGSNAT HHIP HIBADH HIBCH HIC2 HIF1A HIF1AN HIF3A HIGD1B HIGD2A HIGD2B HIKESHI HILPDA HINT1 HINT2 HINT3 HIP1 HIP1R HIPK2 HIPK3
HIRIP3 HIVEP1 HIVEP2 HIVEP3 HJURP HJV HK1 HK2 HK3 HKDC1 HLA-A HLA-B HLA-C HLA-DQA1 HLA-E HLCS HLTF HLX HM13 HMBOX1 HMCES HMCN1 HMG20A HMGA1 HMGA2
HMGB1 HMGB2 HMGCL HMGCLL1 HMGCR HMGCS1 HMGCS2 HMGN1 HMGN2 HMGN3 HMGN5 HMGXB3 HMGXB4 HMMR HMOX2 HMX2 HNF1A HNF4A HNF4G HNMT HNRNPA0 HNRNPA1 HNRNPA2B1 HNRNPA3 HNRNPAB
HNRNPC HNRNPD HNRNPDL HNRNPF HNRNPH1 HNRNPK HNRNPL HNRNPLL HNRNPM HNRNPR HNRNPU HNRNPUL1 HNRNPUL2 HOATZ HOGA1 HOMER2 HOMER3 HOMEZ HOOK2 HOOK3 HOPX HORMAD1 HOXA1 HOXA4 HOXA5
HOXA6 HOXA9 HOXB13 HOXB3 HOXB6 HOXB9 HOXC10 HOXC11 HOXC5 HOXC8 HOXD12 HP HP1BP3 HPD HPDL HPF1 HPGD HPGDS HPN HPRT1 HPS1 HPS3 HPS6 HPSE HPSE2
HRAS HRG HRH4 HRK HRNR HROB HS1BP3 HS2ST1 HS3ST1 HS6ST3 HSBP1 HSBP1L1 HSCB HSD11B2 HSD17B10 HSD17B12 HSD17B2 HSD17B4 HSD17B6 HSD17B7 HSDL2 HSDL2-AS1 HSF1 HSFX2 HSH2D
HSP90AA1 HSP90AB1 HSP90B1 HSPA12A HSPA12B HSPA13 HSPA14 HSPA1A HSPA2 HSPA4 HSPA5 HSPA6 HSPA8 HSPA9 HSPB1 HSPB2 HSPB6 HSPB7 HSPB8 HSPBAP1 HSPBP1 HSPD1 HSPE1 HSPG2 HSPH1
HTATIP2 HTATSF1 HTR1D HTR1E HTR2B HTR2C HTR3B HTR4 HTR7 HTRA1 HTRA2 HTRA3 HTT HUNK HUS1 HUWE1 HYAL1 HYAL4 HYCC1 HYCC2 HYI HYLS1 I3L0A6 I3L0F6 I3L0H9
I3L2F9 IARS1 IARS2 IBA57 IBA57-DT IBTK ICA1 ICA1L ICAM1 ICAM3 ICAM5 ICE1 ICE2 ICMT ICOSLG ID1 ID2 ID3 ID4 IDE IDH1 IDH2 IDH3A IDH3B IDH3G
IDI1 IDI2 IDO1 IDUA IER3IP1 IER5 IFFO2 IFI27 IFI30 IFI44L IFI6 IFIH1 IFIT1 IFIT3 IFITM1 IFITM2 IFITM3 IFNA1 IFNA10 IFNA13 IFNA14 IFNA16 IFNA17 IFNA2 IFNA21
IFNA4 IFNA5 IFNA6 IFNA7 IFNA8 IFNAR1 IFNB1 IFNG IFNGR1 IFNGR2 IFNLR1 IFRD1 IFRD2 IFT122 IFT20 IFT22 IFT25 IFT38 IFT54 IFT56 IFT57 IFT70A IFT70B IFT74 IFT80
IFT81 IFT88 IFTAP IGBP1 IGDCC3 IGDCC4 IGF1R IGF2 IGF2BP1 IGF2BP2 IGF2BP2-AS1 IGF2BP3 IGF2R IGFBP3 IGFBP4 IGFBP5 IGFBP7 IGFBPL1 IGFL2 IGIP IGLON5 IGSF1 IGSF10 IGSF11 IGSF22
IGSF6 IGSF9 IGSF9B IHH IK IKBIP IKBKB IKBKE IKBKG IKZF2 IKZF3 IKZF4 IL10 IL11RA IL12A IL13 IL13RA1 IL15 IL15RA IL17A IL17B IL17RC IL17RD IL17RE IL18
IL18R1 IL1A IL1R1 IL1R2 IL1RAP IL1RAPL1 IL1RAPL2 IL1RN IL2 IL20RA IL21R IL22RA2 IL23A IL24 IL25 IL27 IL2RA IL31 IL32 IL33 IL33R IL36A IL36B IL36R IL36RN
IL37 IL3RA IL40 IL4I1 IL4R IL5 IL5RA IL6 IL6ST IL7 IL7R IL9R ILDR1 ILDR2 ILF2 ILF3 ILK ILKAP ILRUN IMMP2L IMMT IMPA1 IMPACT IMPDH1 IMPDH2
INA INAVA INCA1 INCENP INF2 ING1 ING2 ING4 ING5 INHBA INHBB INIP INO80C INO80D INO80E INPP1 INPP4A INPP4B INPP5A INPP5B INPP5F INPPL1 INSC INSIG2 INSM2
INSR INSRR INSYN2B INTS1 INTS10 INTS11 INTS12 INTS13 INTS14 INTS15 INTS4 INTS5 INTS6 INTS6L INTS8 INTU IP6K1 IP6K2 IPCEF1 IPMK IPO13 IPO4 IPO5 IPO7 IPO9
IQCB1 IQCC IQCE IQCH IQCJ IQCK IQGAP1 IQGAP2 IQGAP3 IQSEC1 IQSEC2 IQUB IRAG1 IRAK1 IRAK1BP1 IRAK2 IRAK3 IRAK4 IREB2 IRF1 IRF2 IRF2BP1 IRF2BP2 IRF2BPL IRF3
IRF4 IRF7 IRF9 IRGQ IRS1 IRS2 IRS4 IRX1 IRX2 IRX6 ISCA1 ISCA2 ISCU ISG15 ISG20L2 ISLR ISM1 ISOC1 ISOC2 IST1 ISX ISY1 ISYNA1 ITCH ITFG1
ITFG2 ITGA1 ITGA11 ITGA2 ITGA3 ITGA6 ITGA7 ITGA9 ITGAD ITGAE ITGAV ITGAX ITGB1 ITGB3BP ITGB4 ITGB5 ITGB6 ITGB7 ITGB8 ITGBL1 ITIH1 ITIH3 ITIH5 ITIH6 ITLN1
ITM2A ITM2B ITPA ITPK1 ITPKC ITPR2 ITPR3 ITPRID1 ITPRIPL1 ITPRIPL2 IVD IVL IVNS1ABP IWS1 IZUMO2 IZUMO3 IZUMO4 JADE1 JAG1 JAG2 JAGN1 JAK1 JAK2 JAKMIP2 JAKMIP3
JAML JARID2 JAZF1 JCAD JDP2 JHY JKAMP JMJD1C JMJD4 JMJD6 JMY JOSD1 JPH1 JPH2 JPH3 JPT1 JPT2 JRKL JSRP1 JTB JUN JUNB JUND JUP KAAG1
KALRN KANK1 KANK2 KANK4 KANSL1 KANSL1L KANSL2 KANSL3 KARS1 KASH5 KAT2A KAT2B KAT5 KAT6A KAT6B KAT7 KATNA1 KATNAL1 KATNAL2 KATNB1 KATNBL1 KATNIP KAZN KBTBD11 KBTBD12
KBTBD2 KBTBD4 KBTBD6 KBTBD7 KCMF1 KCNA1 KCNA10 KCNA5 KCNA6 KCNAB1 KCNAB2 KCNB1 KCNC1 KCNC2 KCNC4 KCND1 KCND2 KCND3 KCNE1 KCNE3 KCNE4 KCNE5 KCNF1 KCNG1 KCNG2
KCNH2 KCNH3 KCNH6 KCNH7 KCNIP1 KCNIP4 KCNJ10 KCNJ11 KCNJ12 KCNJ13 KCNJ15 KCNJ16 KCNJ2 KCNJ5 KCNJ5-AS1 KCNJ6 KCNJ8 KCNK1 KCNK16 KCNK6 KCNMA1 KCNMB1 KCNMB2 KCNMB3 KCNN2
KCNN3 KCNN4 KCNQ1 KCNQ3 KCNQ5 KCNRG KCNS2 KCNS3 KCNT2 KCNV2 KCTD11 KCTD13 KCTD14 KCTD18 KCTD19 KCTD20 KCTD4 KCTD9 KDELR1 KDF1 KDM1A KDM1B KDM2A KDM3B KDM4A
KDM4D KDM4E KDM5A KDM5B KDM5D KDM6A KDM6B KDM7A KDM8 KDR KDSR KEAP1 KEL KERA KGD4 KHDC3L KHDC4 KHDRBS1 KHDRBS3 KHSRP KIAA0087 KIAA0232 KIAA0319 KIAA0319L KIAA0513
KIAA0586 KIAA0753 KIAA0825 KIAA0930 KIAA1143 KIAA1191 KIAA1217 KIAA1328 KIAA1549 KIAA1586 KIAA1614 KIAA1671 KIAA1755 KIAA1958 KICS2 KIDINS220 KIF11 KIF12 KIF13A KIF13B KIF14 KIF15 KIF16B KIF17 KIF18A
KIF18B KIF1A KIF1C KIF20A KIF20B KIF21A KIF21B KIF22 KIF23 KIF24 KIF25 KIF26A KIF26B KIF27 KIF2A KIF2B KIF2C KIF3B KIF4A KIF4B KIF5A KIF5B KIF5C KIF6 KIF9
KIFAP3 KIFC1 KIFC2 KIN KIR3DX1 KIRREL3 KISS1 KLB KLC1 KLC2 KLC3 KLC4 KLF1 KLF14 KLF15 KLF16 KLF17 KLF2 KLF3 KLF5 KLF7 KLF9 KLHDC10 KLHDC2 KLHDC3
KLHDC4 KLHDC8A KLHDC8B KLHDC9 KLHL11 KLHL13 KLHL14 KLHL15 KLHL17 KLHL18 KLHL20 KLHL21 KLHL25 KLHL26 KLHL29 KLHL31 KLHL34 KLHL35 KLHL36 KLHL38 KLHL4 KLHL40 KLHL5 KLHL6 KLHL7
KLHL8 KLHL9 KLK10 KLK11 KLK14 KLK5 KLK8 KLK9 KLRB1 KLRG1 KLRG2 KM-PA-2 KMT2A KMT5B KMT5C KNG1 KNL1 KNSTRN KNTC1 KPLCE KPNA1 KPNA2 KPNA3 KPNA4 KPNA5
KPNA6 KPNA7 KPNB1 KPRP KPTN KRABD2 KRABD3 KRCC1 KRI1 KRR1 KRT1 KRT10 KRT13 KRT14 KRT15 KRT17 KRT18 KRT19 KRT2 KRT20 KRT23 KRT24 KRT25 KRT31 KRT33A
KRT33B KRT34 KRT36 KRT37 KRT38 KRT4 KRT40 KRT5 KRT6A KRT6B KRT6C KRT7 KRT73 KRT75 KRT76 KRT77 KRT78 KRT79 KRT8 KRT80 KRT83 KRT86 KRT9 KRTAP2-1 KRTAP2-2
KRTAP2-3 KRTAP20-3 KRTAP20-4 KRTAP21-3 KRTAP22-2 KRTAP23-1 KRTAP24-1 KRTAP27-1 KRTAP8-1 KRTCAP3 KRTDAP KSR1 KSR2 KTI12 KTN1 KXD1 KY KYAT1 KYAT3 KYNU L1CAM L1TD1 L3MBTL2 L3MBTL3 L3MBTL4
LACC1 LACTB LACTB2 LAD1 LAGE3 LAMA1 LAMA3 LAMA4 LAMB1 LAMB2 LAMB4 LAMC1 LAMC2 LAMP1 LAMP2 LAMTOR1 LAMTOR2 LAMTOR3 LAMTOR4 LAMTOR5 LANCL1 LANCL3 LAP3 LAPTM4A LAPTM4B
LAPTM5 LARGE1 LARP1 LARP4 LARP4B LARP6 LARP7 LARS1 LARS2 LAS1L LASP1 LATS1 LATS2 LAYN LBH LBP LBX1 LCMT1 LCMT2 LCN12 LCN2 LCNL1 LCOR LCORL LCT
LDAH LDB1 LDB2 LDHA LDHAL6A LDHAL6B LDHB LDHD LDLRAD1 LDLRAD3 LDLRAD4 LDLRAP1 LDOC1 LEF1 LEFTY1 LEFTY2 LELP1 LEMD1 LEMD2 LEMD3 LENEP LENG1 LENG9 LEO1 LEP
LEPR LETM1 LETM2 LETMD1 LEUTX LFNG LGALS1 LGALS12 LGALS3 LGALS3BP LGALS7 LGALS8 LGALS9 LGALS9B LGALS9C LGALSL LGI1 LGI3 LGI4 LGMN LGR4 LGR5 LGR6 LGSN LHFPL2
LHFPL4 LHPP LHX1 LHX5 LHX6 LIAT1 LIF LIFR LIG1 LIG3 LIG4 LILRA4 LIMA1 LIMCH1 LIMK1 LIMK2 LIMS1 LIN28A LIN52 LIN54 LIN7C LIN9 LINC01545 LINC01546 LINC01548
LINC01549 LINC01553 LINC01555 LINC01556 LINC01558 LINC01565 LINC01588 LINC01599 LINC01600 LINC01620 LINC02691 LINC02692 LINC02693 LINC02694 LINC02868 LINC02871 LINC02875 LINC02897 LINC02898 LINC02902 LINC02907 LINC02914 LINC03122 LINGO4 LINS1
LIPC LIPG LIPK LIPT2 LITAF LIX1 LKAAEAR1 LL0XNC01-19D8 LLGL1 LLGL2 LMAN1 LMAN1L LMAN2 LMAN2L LMBR1L LMBRD1 LMBRD2 LMCD1 LMF1 LMLN LMNA LMNB1 LMNB2 LMNTD1 LMNTD2
LMO2 LMO4 LMO7 LMO7DN LMTK2 LMX1A LNPEP LNPK LNX1 LNX2 LOC100128264 LOC100131514 LOC100132247 LOC100288332 LOC100288336 LOC100288966 LOC100506127 LOC100506302 LOC100652824 LOC100653515 LOC100996378 LOC100996643 LOC101059935 LOC101060360 LOC101060440
LOC151174 LOC152586 LOC285095 LOC400891 LOC728741 LOC728763 LOC729974 LOC81691 LONP1 LONP2 LONRF1 LOXHD1 LOXL1 LOXL2 LPAR2 LPAR3 LPAR5 LPAR6 LPCAT1 LPCAT4 LPIN1 LPIN2 LPP LRAT LRATD1
LRATD2 LRBA LRCH3 LRCH4 LRFN1 LRFN2 LRG1 LRGUK LRIG2 LRIG3 LRIT2 LRIT3 LRMDA LRP10 LRP12 LRP2BP LRP4 LRP5 LRP6 LRPAP1 LRPPRC LRRC1 LRRC10 LRRC14 LRRC17
LRRC18 LRRC19 LRRC2 LRRC20 LRRC25 LRRC26 LRRC27 LRRC28 LRRC3 LRRC34 LRRC36 LRRC37B LRRC39 LRRC3B LRRC42 LRRC43 LRRC45 LRRC46 LRRC47 LRRC4B LRRC4C LRRC52 LRRC53 LRRC55 LRRC56
LRRC57 LRRC59 LRRC61 LRRC63 LRRC66 LRRC69 LRRC7 LRRC71 LRRC72 LRRC73 LRRC74A LRRC75A LRRC75B LRRC8A LRRC8B LRRC8C LRRC8D LRRC9 LRRCC1 LRRD1 LRRFIP1 LRRFIP2 LRRIQ1 LRRIQ3 LRRIQ4
LRRK1 LRRK2 LRRN1 LRRN2 LRRN3 LRRN4 LRRN4CL LRRTM2 LRSAM1 LRTM1 LRTM2 LSG1 LSM11 LSM12 LSM14B LSM3 LSM4 LSM5 LSM6 LSMEM1 LSR LSS LST1 LTA4H LTAP1
LTB4R2 LTBP2 LTBP4 LTBR LTF LTN1 LTV1 LUC7L2 LUC7L3 LUM LURAP1 LUZP1 LXN LY6D LY6E LY6S-AS1 LY75-CD302 LY86 LYAR LYG1 LYG2 LYLDT1 LYPD1 LYPD2 LYPD3
LYPD6B LYPLA1 LYPLAL1 LYRM4 LYRM7 LYSMD2 LYSMD3 LYSMD4 LYZ LYZL1 LYZL2 LZTFL1 LZTS1 LZTS2 LZTS3 M1AP M6PR MAB21L3 MAB21L4 MACC1 MACF1 MACO1 MACROD1 MACROD2 MACROH2A1
MACROH2A2 MAD1L1 MAD2L2 MADD MAEA MAF MAF1 MAFB MAFG MAG MAGEA10 MAGEA11 MAGEA4 MAGEB1 MAGEB16 MAGEB17 MAGEB18 MAGEB4 MAGED2 MAGEE1 MAGEE2 MAGEH1 MAGIX MAGOH MAGOHB
MAGT1 MAK MAK16 MALL MALSU1 MAMDC2 MAMDC4 MAML1 MAML2 MAML3 MAMSTR MAN1A1 MAN1A2 MAN1B1 MAN2A1 MAN2A2 MAN2B1 MAN2C1 MANF MANSC1 MANSC4 MAOA MAOB MAP10 MAP1A
MAP1B MAP1LC3B MAP1LC3B2 MAP1S MAP2K1 MAP2K2 MAP2K3 MAP2K4 MAP2K5 MAP2K6 MAP2K7 MAP3K1 MAP3K10 MAP3K11 MAP3K12 MAP3K13 MAP3K15 MAP3K19 MAP3K20 MAP3K21 MAP3K3 MAP3K4 MAP3K6 MAP3K7 MAP3K8
MAP3K9 MAP4 MAP4K2 MAP4K5 MAP6 MAP6D1 MAP7 MAP7D2 MAP9 MAPDA MAPK1 MAPK11 MAPK12 MAPK13 MAPK14 MAPK15 MAPK1IP1L MAPK3 MAPK4 MAPK6 MAPK7 MAPK8 MAPK8IP1 MAPK8IP3 MAPKAP1
MAPKAPK2 MAPKAPK5 MAPKBP1 MAPRE1 MAPRE3 MARCHF1 MARCHF10 MARCHF2 MARCHF4 MARCHF6 MARCHF7 MARCHF8 MARCKS MARCKSL1 MARF1 MARK1 MARK2 MARK3 MARK4 MARS1 MARVELD3 MAS1 MASP2 MAST1 MAST2
MAST3 MAST4 MAT2A MAT2B MATCAP1 MATCAP2 MATK MATN2 MATR3 MAU2 MAVS MAX MAZ MB21D2 MBD1 MBD2 MBD3 MBD4 MBD5 MBD6 MBIP MBLAC2 MBNL1 MBOAT2 MBOAT7
MBTPS2 MC4R MC5R MCAM MCAT MCC MCCC1 MCCC2 MCEE MCF2 MCF2L MCF2L2 MCFD2 MCHR1 MCIDAS MCL1 MCM10 MCM2 MCM3 MCM3AP MCM4 MCM5 MCM6 MCM7 MCM9
MCMBP MCOLN1 MCOLN2 MCOLN3 MCPH1 MCRIP1 MCRIP2 MCRS1 MCTP2 MCU MCUB MDFIC MDGA1 MDH1 MDH1B MDH2 MDK MDM2 MDM4 MDN1 MDP1 ME1 ME2 MEAF6 MEAK7
MECP2 MECR MED1 MED10 MED12 MED12L MED13L MED15 MED16 MED18 MED19 MED21 MED24 MED26 MED27 MED28 MED31 MED4 MED6 MED8 MEF2A MEF2C MEF2D MEGF10 MEGF6
MEGF9 MEI1 MEIG1 MEIOB MEIOC MEIOSIN MEIS1 MEIS2 MEIS3 MELK MELTF MEOX1 MEP1A MEPCE MEPE MESD MEST MET METAP1 METAP1D METAP2 METRN METTL1 METTL13 METTL14
METTL15 METTL17 METTL18 METTL21A METTL21C METTL22 METTL24 METTL25 METTL25B METTL3 METTL5 METTL6 METTL8 METTL9 MEX3D MFAP1 MFAP3 MFAP3L MFF MFGE8 MFHAS1 MFN2 MFNG MFRP MFSD12
MFSD2A MFSD6 MFSD6L MFSD8 MGA MGAT1 MGAT3 MGAT4A MGAT4B MGAT5 MGLL MGME1 MGMT MGP MGRN1 MGST1 MGST2 MIA2 MIA3 MIB1 MIB2 MICAL1 MICAL2 MICALL1 MICALL2
MICOS10 MICOS13 MICU1 MICU2 MICU3 MID1IP1 MID2 MIDEAS MIDN MIEF2 MIER1 MIER2 MIF MIF4GD MIGA1 MIGA2 MIIP MIMS1 MIMS2 MINAR2 MINDY2 MINDY3 MINK1 MINPP1 MIOS
